MicroRNA MIR129 family (MIR129)
Homo sapiens, HGNC gene groups

The miR-129 microRNA precursor is a small non-coding RNA molecule that regulates gene expression. This microRNA was first experimentally characterised in mouse and homologues have since been discovered in several other species, such as humans, rats and zebrafish. The mature sequence is excised by the Dicer enzyme from the 5' arm of the hairpin. It was elucidated by Calin et al. that miR-129-1 is located in a fragile site region of the human genome near a specific site, FRA7H in chromosome 7q32, which is a site commonly deleted in many cancers. miR-129-2 is located in 11p11.2. References: PMID:14973191, PMID:24055727.

Identifier: HGNC group 1756
Parent terms: subgroup of MicroRNAs (MIR)

Members (2):
- MIR129-1 (microRNA 129-1)
- MIR129-2 (microRNA 129-2)
